Set: cda
Species: Homo sapiens
Database: Harmonizome dataset GeneRIF Biological Term Annotations
Description: cytidine deaminase. This gene encodes an enzyme involved in pyrimidine salvaging. The encoded protein forms a homotetramer that catalyzes the irreversible hydrolytic deamination of cytidine and deoxycytidine to uridine and deoxyuridine, respectively. It is one of several deaminases responsible for maintaining the cellular pyrimidine pool. Mutations in this gene are associated with decreased sensitivity to the cytosine nucleoside analogue cytosine arabinoside used in the treatment of certain childhood leukemias. [provided by RefSeq, Jul 2008] (NCBI Entrez Gene Database, 978)
Set type: biological term
Association: gene-biological term associations from literature-supported statements describing functions of genes
Measurement: association by literature curation

Genes (18):
- GDF15 (growth differentiation factor 15)
- SEC23B (SEC23 homolog B, COPII component)
- CDA (cytidine deaminase)
- TYMS (thymidylate synthetase)
- ERCC1 (ERCC excision repair 1, endonuclease non-catalytic subunit)
- CDAN1 (codanin 1)
- DPYD (dihydropyrimidine dehydrogenase)
- GATA1 (GATA binding protein 1)
- DCK (deoxycytidine kinase)
- NT5C2 (5'-nucleotidase, cytosolic II)
- MTHFR (methylenetetrahydrofolate reductase)
- SHH (sonic hedgehog signaling molecule)
- NT5C3A (5'-nucleotidase, cytosolic IIIA)
- RRM1 (ribonucleotide reductase catalytic subunit M1)
- ERCC2 (ERCC excision repair 2, TFIIH core complex helicase subunit)
- APOBEC3G (apolipoprotein B mRNA editing enzyme catalytic subunit 3G)
- TP53 (tumor protein p53)
- PTEN (phosphatase and tensin homolog)
